# PARP7-IN-15

Organism: Homo sapiens
Source: Probes & Drugs

Targets (6):
- TIPARP (TCDD inducible poly(ADP-ribose) polymerase): biochemical pActivity 9.25
- PARP1 (poly(ADP-ribose) polymerase 1): biochemical pActivity 6.31
- CYP2C19 (cytochrome P450 family 2 subfamily C member 19): biochemical pActivity 5.12
- CYP2C9 (cytochrome P450 family 2 subfamily C member 9): biochemical pActivity 5.7
- PARP12 (poly(ADP-ribose) polymerase family member 12): biochemical pActivity 6.44
- PARP2 (poly(ADP-ribose) polymerase 2): biochemical pActivity 6.66
